# SMN-Sm protein complex

Organism: Homo sapiens
Source: Gene Ontology annotations
Aspect: cellular component
Evidence codes: IBA biological aspect of ancestor; IDA direct assay; IEA electronic annotation

A protein complex formed by the association of several methylated Sm proteins with the SMN complex; the latter contains the survival motor neuron (SMN) protein and at least eight additional integral components, including the Gemin2-8 and unrip proteins; additional proteins, including galectin-1 and galectin-3, are also found in the SMN-SM complex. The SMN-Sm complex is involved in spliceosomal snRNP assembly in the cytoplasm.

Genes annotated directly (17):
- SNRPE (small nuclear ribonucleoprotein polypeptide E): part of, IDA PMID:18984161
- GEMIN7 (gem nuclear organelle associated protein 7): part of, IDA PMID:18984161; IEA
- GEMIN8 (gem nuclear organelle associated protein 8): part of, IDA PMID:18984161
- SNRPD1 (small nuclear ribonucleoprotein D1 polypeptide): part of, IDA PMID:18984161; IBA
- GEMIN6 (gem nuclear organelle associated protein 6): part of, IDA PMID:18984161
- SNRPD2 (small nuclear ribonucleoprotein D2 polypeptide): part of, IDA PMID:18984161
- SNRPF (small nuclear ribonucleoprotein polypeptide F): part of, IDA PMID:18984161
- GEMIN2 (gem nuclear organelle associated protein 2): part of, IDA PMID:18984161
- DDX20 (DEAD-box helicase 20): part of, IDA PMID:18984161
- GEMIN4 (gem nuclear organelle associated protein 4): part of, IDA PMID:18984161
- SNRPD3 (small nuclear ribonucleoprotein D3 polypeptide): part of, IDA PMID:18984161; IBA
- SNRPB (small nuclear ribonucleoprotein polypeptides B and B1): part of, IDA PMID:18984161
- SNRPG (small nuclear ribonucleoprotein polypeptide G): part of, IDA PMID:18984161; IBA
- SNRPGP15 (small nuclear ribonucleoprotein polypeptide G pseudogene 15): part of, IBA
- SMN1 (survival of motor neuron 1, telomeric): part of, IDA PMID:18984161
- STRAP (serine/threonine kinase receptor associated protein): part of, IDA PMID:18984161
- GEMIN5 (gem nuclear organelle associated protein 5): part of, IDA PMID:18984161

Further genes annotated to more specific terms (1):
- FMR1 (fragile X messenger ribonucleoprotein 1)

Identifier: GO:0034719
Parent terms: is a Sm-like protein family complex; part of cytoplasm
Child terms with annotated genes: SMN complex (10)
